Organism: Homo sapiens
Source: ChEA3 tissue library, hematopoietic
Content: genes co-expressed with the factor in samples of this tissue

Co-expressed genes (300):
RP11-708L7.9 RP11-318G8.1 MAP6D1 PHB1P13 CDH1 RP11-48B3.2 CH17-223I5.1 FAM124B PDK3 CDKN2AIP HNRNPA1P2 RP11-477L16.2 RP11-779O18.2 RP11-401L13.4 ADAM1A SLC4A4 ARF4P2 RP11-64K7.1 RSL24D1P8 AC024162.2 LDAH CTC-457E21.5 RP11-317B7.2 ZNF132 ANKAR
DMXL1 AMELX CPNE4 RP1-27C22.1 OR7E5P KLK3 SNRPGP1 RP11-22B10.3 GXYLT1P2 RP11-512G4.1 AC006130.4 KLK2 SF3A3P2 UBE2FP2 NXPE1 RP11-697E2.6 RP11-742D12.1 RPL7P16 ZNF732 KB-1589B1.4 ZNF833P MTCO2P19 EIF4BP5 RP11-386M24.5 GABRB2
TAS2R39 RP11-19P22.6 RP11-359P18.5 ANKRD18CP DNAH5 PCDHB12 GTF2IP8 MRPS21P9 STEAP2 RP11-718M20.5 RP5-1173P7.1 RP11-815J4.5 USP9YP6 ARFGEF3 GYG1P2 CWH43 BPIFA2 RP11-686G8.1 RPS15AP34 HIGD1AP10 FOLH1 CALCA STEAP1 STIM2 ZNF584
AR ZNF415P1 OR7E41P PCDHA13 SPINK7 ST6GALNAC5 INPP5F PCDHGB1 RP11-1079J22.1 SNRPGP20 EEF1E1 TSPAN1 MARK2P15 RP11-1J11.1 RP11-359P18.6 VTA1 NTN1 METTL4 AF241726.2 OVCA2 AIDA NCSTNP1 PCDHA7 ANO7 MAP1LC3C
CYP4F44P MTCO1P28 RP11-748L13.7 RP11-64C12.3 PCDHA3 POLR3DP1 AMACR MTAPP2 AIG1P1 KRABD5P1 TTLL13 CXADR SCML2 FOXA1 HCN3 RRP15 NPNT PPP1R26P3 RP11-689E3.2 GS1-165B14.2 PCDHA6 TGM7 OR51A8P MDN1 TMTC4
CLGN AGTR1 RNF214 KCTD3 CLDN8 OR52R1 GJA6P RPL7AP10 SLC45A2 RP4-730D4.1 FAM241A OR51G1 GXYLT1P5 KLK4 OR51E1 NOL8 AC002366.3 NMNAT3 DHX36 NEUROG2 FZD3 TRPM8 MBNL3 PALB2 FSIP2
OR51F1 PABPC1L2B AC105399.2 RNF6 FDPS LDHAL6EP BLOC1S5 USP9YP25 FAM86B2 MTRNR2L9 THG1L OR9N1P GHRH DNAH8 C4B_2 VPS50 RPS10P18 OR2L13 RP11-810K23.7 STX19 EPCAM TMEM209 CPNE9 TLCD4-RWDD3 NUP43
RNF170 GOLGA2P9 PRMT3 LAGE3P1 HMGA1P7 NEK1 PATE3 GNAT2 TSPAN8 AC005730.2 CAMK2N1 RP11-577N1.2 DBF4P1 BTBD10P2 GPR75 RP11-185N2.1 AC019206.1 IDI2 OR8B1P TAS2R6P NFIA RP11-311B14.1 IGHV7-81 KIZ UACA
BLOC1S6 CPEB2 MAG RP11-56P9.10 USP6 FER GSTT1 RP11-1325J9.1 UGT1A3 RFPL4AP6 SYT8 POTEJ VN1R31P MICOS10P4 CORT NIPAL3 NHP2P1 STARD7 ULK4 CTD-3131K8.1 LRBA NEFH CNTN3 TGFB2 PIGFP3
TTC6 RP5-905H7.6 DEFB132 SNX13 RP11-726G23.12 CDY19P KLK12 AL133244.1 CTC-444N24.9 RAB6C ZNF519P2 RP11-603J24.9 TBC1D8B NDUFB10P2 TPI1P2 CCNE1 APC ACP3 TMEM178A OR7E96P PCDHA1 ANKH POLR1B GDAP2 ASPHD1
MTND5P5 SKP2 POC1B-GALNT4 PDLIM5 EAPP H3P41 RLBP1 RP11-294C11.11 MTND1P23 NAP1L5 LYSET KCNS2 EHF POLM CSNK1A1L PRDM15 RP11-400K9.2 GRHL2 LRRC20 CTC-360J11.4 SRR CTD-2027I19.2 ZIC4 RAP2B RP11-549B18.3
SLC16A9 GOLGA4 ADAM32 RP1-96H9.5 GAD1 GS1-304P7.2 SLC25A15P4 NPM1 SLC7A10 PPP2R1B ATP7A MRE11 LCLAT1 OR11J5P RP11-226L15.1 KLHL1 RAP1BP1 MCHR2 NEXMIF C22orf46P AGKP1 KCNG3 TFB1M TEX10 AC080125.1

Transcription factor: ZNF649 (zinc finger protein 649)
